TBX18 (T-box transcription factor 18)
Homo sapiens, ChEA3, GTEx co-expression library

Content: the 300 genes whose expression follows the factor's most closely across GTEx samples

Co-expressed genes (300):
FOXC1 HTR1B WTIP FOXC2 MSC-AS1 MCAM FOXL1 LTBP1 CALHM5 COL14A1 CPED1 SMIM10 CHSY3 TBXA2R NTF3 HEY2 ROCK1 TRABD2B EPS8 HAUS7 ROR1 TWSG1 LINC00310 ANTXR1 PLS3
CAVIN3 FHL5 CCDC3 LETR1 KCTD10 ADIRF ECM2 GPC6 SHOX2 PRKG1 ZFHX3 CLIC4 CRIM1 SSR4P1 UGGT2 NTRK3 LINC01611 LDLRAD2 HCCAT5 HDX RSU1 NBEAL1 FMOD ESD NOTCH3
C12orf75 COL8A1 JAK2 COL18A1 SUSD5 RASL12 MAP7D3 SNX7 FGF13-AS1 FBLIM1 FOXS1 ACTA2 CRLF1 LINC02544 AXL ITGBL1 TASP1 HOTAIR ITGB5 CCN5 CSRP2 RNF180 ATL3 KCNA5 C1QTNF2
LINC02398 PARD3B CFAP97 TMEM47 FBXL3 KCTD9 SCARF2 EBF1 FAT4 FLNA MYO1D PDGFRB RGS5 ANGPT1 COL8A2 GLT8D2 LINC01265 MARVELD1 PIGK PXDC1 JAG1 PRRX1 RBMS3 LINC00670 TAGLN
TIMP2 MFGE8 SNX18 YAP1 TMTC1 AEBP2 IGFBP7 LINC01600 CSPG4 UBA2 OLFML2B LINC01139 EXT1 VIM RASAL2 FN1 EFEMP1 TEX41 FOXD2-AS1 FKBP7 DSTN VASN HOXC4 CDH13 LOXL1-AS1
CYB5R3 CNTN4 SYDE1 CASC18 CRTAP FAM87B KIRREL1 ESYT2 ACTN4 PCDHB7 NR2F2-AS1 RRAS ENOX2 NOX4 ACTA2-AS1 PRRX2 PRDM16 ACVR1 PKD2 AMIGO2 GPR20 PPP1R14A INHBA SLC25A34-AS1 SH3RF3
POGLUT3 MBNL1 C11orf96 ITGB1 RTL8B CDC73 ARHGEF39 PABPC5 PRDM6 ZNF362 CAVIN1 LATS2 RHBDF1 HRCT1 FTX FZD1 CD151 PCDHB9 STS DIAPH2 ARHGEF17 MSRB3 PTPRG ATP10A SULF1
C1QTNF7 PCDHB6 TLN1 CRTC3 TMEM181 GGTA1P CRIP1 LINC01449 DNAJC13 MAN2B2 PRKD1 LHFPL6 LINC02523 KLHL26 HSPG2 LINC01615 GNG12 C1orf54 SLIT3 STK38L CYTH3 RERGL ENDOD1 OMD SMAD7
COPZ2 ADAMTS10 PABIR1 PITPNB MANEA-DT LINC01352 LOXL1 PDGFC FRZB RASAL2-AS1 KLF12 MIB1 HOXC5 PCDHGB3 VGLL4 TNS1 MFAP2 NAALADL2 HLX-AS1 PODNL1 LINC01592 ADARB1 TMSB15B ASPN EVC2
ACAN LINC01376 ITGA10 LINC02202 SESTD1 CCDC102A TMEM43 IFT52 LTBP2 NXPH3 CHML FBLN5 GPR63 LDOC1 PCDHGA4 SETMAR ABI3BP IGFBPL1 PCDHB8 PCDHGA2 ADRA2C KLHL20 GPX8 VCAN FIBIN
STIMATE DACT3 HOXC6 ADAMTS9-AS2 SNX9 ZNF618 FRY FGF14 CLMAT3 PTGIS LINC01450 OGN PLCE1-AS1 APBB2 MXRA8 RSF1 SBDSP1 TBX2-AS1 LINC00607 EVC ATF7 ID2 PRELP DSEL MTHFD1L
PRR16 SEC23A ITGA8 ARSJ SOD3 CACTIN-AS1 RPS6KA6 PCDHB11 MRAP2 GLIS2 JAM3 EOGT FOXC2-AS1 CC2D2A RBM43 RAB34 GULP1 USP35 MMGT1 AKT3 PLSCR4 MAML2 EHD2 STXBP4 GINM1
